# Riboflavin and CoQ disorders

Organism: Homo sapiens
Source: Harmonizome dataset WikiPathways Pathways 2024
Set type: pathway
Association: protein-pathway associations from curated pathways
Measurement: association by literature curation

Genes (14):
SLC52A1 COQ2 PDSS1 COQ6 COQ9 FLAD1 APTX RFK ETFA PDSS2 COQ7 ETFDH SLC52A2 COQ8A

Link: https://www.wikipathways.org/pathways/WP5037.html
